# phosphatidylinositol 3-kinase regulator activity

Organism: Dictyostelium discoideum
Source: Gene Ontology annotations
Aspect: molecular function
Evidence codes: IBA biological aspect of ancestor; IMP mutant phenotype

Modulates the activity of a phosphatidylinositol 3-kinase (PI3K). Regulatory subunits can link a PI3K catalytic subunit to upstream signaling events and help position the catalytic subunits close to their lipid substrates.

Genes annotated directly (2):
- rasG (Ras GTPase): enables, IMP (has output pikA) PMID:23132928
- wdr91 (WD40 repeat-containing protein): enables, IBA

Identifier: GO:0035014
Synonyms: phosphoinositide 3-kinase regulator activity; PI3K regulator activity
Parent terms: is a kinase regulator activity
Child terms with annotated genes: phosphatidylinositol 3-kinase inhibitor activity (1)
